Organism: Homo sapiens
Source: Harmonizome dataset PFOCR Pathway Figure Associations 2024
Set type: pathway
Association: protein-pathway associations extracted from figures in published literature
Measurement: association by literature curation

Genes (9):
BDNF, FRS2, GAB1, GDNF, GRB2, GSK3B, MTOR, NGF, RHOA

Gene list: PMC10989355__F1
Pivotal signaling cascades in peripheral nerve regeneration (PNR) (Pathway Figure Optical Character Recognition, )
Study: PMC10989355
Link: https://pfocr.wikipathways.org/figures/PMC10989355__F1.html
